PRDM15 (PR/SET domain 15)
Homo sapiens, ChEA3 tissue library, adipose

Content: genes co-expressed with the factor in samples of this tissue

Co-expressed genes (300):
QTRT2, DNHD1, CYB5R5, NRDE2, CHP2, ZNF587, MYLK3, VPS13B, TTC34, ZNF814, MTRFR, ZNF264, POLE, ZSCAN25, RBM28, HECTD4, ZNF670-ZNF695, ZNF667, PEX26, CCDC30, GADL1, TCAF2, ERVW-1, RP11-188C12.2, EP400P1,
UNC80, SRD5A1, FAM193A, SZT2, ANKLE1, AGO3, ALG11, UGT1A1, PCNT, ZFYVE26, AKR1B15, XRCC2, C4BPB, TNFRSF9, WTIP, NPAP1, CLEC16A, GLB1L3, ACSM2A, BCAS3, SFT2D2, PDE6A, RDH16, CCDC125, SLFN12L,
ANKLE2, ZSCAN30, DENND2C, VPS13D, ZNF471, ZNF347, CNKSR3, TMEM236, FAM227A, AC008072.1, KCNJ14, UBR4, INO80C, C2CD3, TMEM78, KIAA2012, RP11-44D5.1, BCAS4, ACSBG1, RP11-484L7.2, ORAI2, PATE4, CFAP251, CCDC122, EFHC1,
DPY19L2P2, AL023806.1, TSEN2, WDR72, ADGRD2, LINC02898, CTCFL, PRDM7, C2orf81, FBXO15, GOSR1, EPPIN, ZNF236, MPV17L, INTU, ASH1L, CTD-2206N4.4, TPH2, SLC60A2, ATP10B, RP11-455G16.1, GIGYF2, NOPCHAP1, CLASP1, CYB5R4,
KYNU, REL, TUT4, FBXW12, GABPB2, RP11-124L9.2, KANSL1, LGSN, NBPF9, ADGRF1, CDK12, LIN28A, UVSSA, ALMS1, KCNA7, NF1, POTEC, TBC1D32, RP11-9J18.1, IYD, FBXL2, IRGQ, MDN1, RILPL2, RNFT2,
SPINK9, RP11-169L17.3, CCDC169, CFAP69, PROSER3, MCF2L2, TSPAN19, EP300, DDHD1, MYCBPAP, RP11-536C10.3, BTBD7, PCDHGA8, PLEKHD1, ZNF585B, RP11-10O17.1, TCEANC2, SLC35E3, TEX9, PEAK1, MDM4, HTRA4, ODF2L, ZNF470, TCF20,
HYPK, HERC2, MBD5, ZNF142, SLC27A5, FAM106A, SCART1, NIBAN3, LDHAL6CP, EHMT1, NWD1, RP11-454F8.2, SHISA9, RPAP2, FIRRM, FCRL5, RP11-386I23.1, SH2D6, CPLANE1, CSMD3, RP11-646I6.3, ZNF440, ZNF660, ADAM32, SMAD2,
NOS1, RP1-76C18.1, SH3GL1P1, STK33, GRM6, PGM5P2, GFOD2, HUWE1, OPRM1, FBXL18, CICP27, DNAH7, RP11-203I2.2, MYORG, TAF8, NEDD4, CATSPERG, PLA2G2D, GALR1, TTC16, KMT2A, NFX1, ZNF562, BEST3, KMT2C,
ARSG, STAG3, SACK1F, ARL10, CCDC142, ZNF407, ST8SIA5, KCNV1, ACSM2B, SMG1, LRRC57, OLA1P3, KIF1B, RNF213, TFPI, C12orf60, RILPL1, ZZEF1, CHD6, ZC3H11D, CFAP74, HTN1, ZNF665, FRK, ZNF519,
PCBD2, ABI2, GJC1, FGF13, PABPC1P11, HELB, NPIPB4, WASH5P, KLC1, ARHGEF9, ZNF8, ZNF429, ANKRD36BP2, DNAH2, SMCR8, FUT2, LPP, CBFA2T2, SLC22A20P, ZNF7, USF3, SPEF2, OR7D2, SLC2A11, ZFP42,
LARP4B, ZNF609, TRIM73, KDM5A, TYW5, DST, HERC1, ERC1, PLEKHM1P1, UGT8, SPDYE16, B4GALNT2, SHPRH, ZNF713, C12orf76, ZNF587B, SLC13A4, BDP1, DRC8, KIAA0586, PDE12, HELZ, ZNF675, EFCAB12, HYKK,
CBX5, ZNF431, RP11-274B21.1, TIGD1, CYP3A5, EYS, ANKRD17, IGFL4, ALPK1, SLC22A25, ZKSCAN3, CFLAR, MYO18A, UBAP1L, NCMAP, SPIRE2, CEP350, HTT, POU2AF1, SPEN, NPIPB9, ZNF714, SMG1P3, FAM9B, WDPCP
